Gene set: SKNSH
Species: Homo sapiens
Database: Harmonizome dataset CCLE Cell Line Gene CNV Profiles
Set type: cell line
Association: gene-cell line associations by copy number variation of gene across cell lines
Measurement: copy number variation by microarray

High copy number (13):
MAST4, EXOC4, SCARF2, NELL1, CNTN6, MGAT5, FHIT, ATE1, XKR6, FGF1, FGFR2, TRIM6-TRIM34, TRIM6

Low copy number (193):
ATG2A, SNORD127, MIR548Y, TACR1, UXS1, HBS1L, SEC23A, GEMIN2, PNN, GALNS, JUN-DT, CCDC148, PAX9, SLC25A21-AS1, SSTR1, CLEC14A, RPL10L, FOXA1, DORIP1, FKBP3, FANCM, MIS18BP1, C22orf46P, TOB2, PHF5A,
TEF, CSDC2, PMM1, POLR3H, CHADL, ACO2, DESI1, XRCC6, ZC3H7B, MIA2, LOC100288846, TRAPPC6B, FSCB, ALMS1P1, MIR4503, PRPF39, KLHL28, TOGARAM1, ETV1, APOBEC3C, SNU13, APOBEC3D, SNORD83A, SNORD139, SNORD43,
SNORD83B, RANGAP1, L3MBTL2, RPS19BP1, ATF4, ABCC1, PABPC4L, CLMN, MIR33A, SEPTIN3, MIPOL1, CENPM, SMIM45, SHISA8, SREBF2, WBP2NL, LOC400927, CBX6, DMC1, KDELR3, DDX17, DNAJB7, CCDC134, APOBEC3F, APOBEC3G,
ST13, MIR4766, CBX7, XPNPEP3, SLC25A17, ENTHD1, FBXO33, MGAT4C, MAPK6, LINC00648, LOC100130899, APOBEC3H, FAM227A, CBY1, TOMM22, JOSD1, KIAA1958, DNAL4, NPTXR, SUN2, MAFF, TMEM184B, CSNK1E, C22orf23, POLR2F,
SLC16A8, MICALL1, SMDT1, NAGA, PHETA2, BAIAP2L2, TAB1, LOC100506472, MIEF1, MGAT3, RPL3, RBX1, ADSL, CYP2D6, CYP2D7, TNFRSF13C, MIR4534, SOX10, PICK1, NDUFA6, TAS2R43, OGFRP1, TCF20, CACNA1I, MIR1281,
MRTFA, GRAP2, AGMO, RNU12, ATP5MGL, CYB5R3, A4GALT, GTPBP1, POLDIP3, CD48, NDUFA6-DT, PDGFB, MEI1, SACK1F, MCHR1, LRFN5, ARFGAP3, GALNT17, KCNJ4, LINC00639, CCDC3, NLGN1, PACSIN2, SYNGR1, TTLL1,
SUPT3H, TSPO, MCAT, BIK, CRELD2, SERHL, CIMAP2, RRP7A, PRH1-PRR4, TTLL12, TNRC6B, AKNAD1, EP300, EFCAB6-AS1, HACD3, MPPED1, PNPLA5, FAM197Y5, FAM197Y2, AKIRIN1, ANKRD36, PLA2G6, NFAM1, ELMO1, SULT4A1,
TGFBR3, RRP7BP, SERHL2, PTPRT, TSPY4, TSPY3, OR51B5, RETREG1, EFCAB6, SCUBE1, CYP2C19, DAOA, DAOA-AS1, PKNOX2, ADAM5, SPATA31C1, CHST8, ADAM3A
